Organism: Homo sapiens
Source: miEAA, NPInter mature

microRNAs (1):
hsa-miR-106a-3p

microRNA set: RP11-120D5.1
